Organism: Homo sapiens
Source: ChEA3, GTEx co-expression library
Content: the 300 genes whose expression follows the factor's most closely across GTEx samples

Co-expressed genes (300):
EN2 UNCX ZIC2 BARHL1 ZIC4 BARHL2 KCNK9 CBLN1 PRR35 CNPY1 TMEM266 ZIC5 GRM4 NEUROD1 TMEM145 CBLN3 SHF AKAIN1 CACNA1A ZIC3 TRIM67 ALS2 GABRD MYT1 PPFIA4
GABRA6 MMP24 TLX3 TIAM1 VSX1 ZIC1 SRRM3 TMEM178A MTCL1 KCNC1 LINC02054 PAX6 CAMKK2 GACAT2 SLC35F4 CRTAM XKR7 CCDC175 NRXN2 MIR124-1HG MTCL2 SLC8A2 SRRM4 ZNF521 CHN2
NREP NEUROD2 FSTL5 GRM1 FGF3 TFAP2E GRIN2C ETV1 ZBTB18 CA10 RBFOX3 TMC2 SHISA8 MEGF11 MAB21L1 PKD1 STRC KCND2 FGF17 TMEM132E ZNF702P CDH22 MCF2L GRIK2 TRIM3
RNF112 ENO2 ACAP3 DAB2IP RGS11 NPTX1 ADAM11 MICAL2 GALNT9 ZP2 ADAM22 CKMT1B LINC02010 FAM131C SKOR1 UBAP1L LINC00304 GPR137C PCDHA8 CCNP PCDHGC4 FAT2 IGLON5 PLK5 CERS5
ZFYVE28 WSCD2 KCNAB3 SLC6A7 DISP2 KCTD2 PRRT2 CAMK4 CARMIL3 RIT2 ELAVL3 TLE2 SCN2A MDGA1 AMER3 PKIB SYT2 OTX2 CLVS2 SYT4 SPTBN4 ZNF30 NRXN3 STXBP5L BRICD5
CADM3 DIRAS2 GLCE RELN CACNG2 TNFRSF25 CCDC177 C20orf204 TRIM9 RASGEF1C TUBB4A OR1F1 PAXIP1 CALN1 SLC22A31 GRIA4 VWC2 PHEX-AS1 LCN8 SH3GL2 STXBP1 PCLO CDR2L MAP3K12 ABCG4
TMEM151B LINC01772 MAST1 PAK5 IGSF21 HPCAL1 CDH18 RUNX1T1 MAPK8IP3 RHBDL1 PTPRR ZNF382 STARD4-AS1 RPAP2 LRRC74BNL CADPS2 PRCD SPOCK1 MORN1 RIMS1 KLHL3 KCNA1 LINC02693 YPEL4 POLR3F
NPFFR1 ATP6V1G2 ANKS6 SRGAP3 DGCR5 IQSEC3 ADAM20P1 RTN4R RAB37 SYNGR1 PPIP5K1 RAB26 POLB CHD7 OIP5-AS1 CROCCP3 PLEKHD1 CDH15 PTH2 KIAA0513 TRIM46 KIAA0087 ARHGEF33 NHLH2 MADD
PCBP3 SAMD14 PCDHA5 PCBP4 ADAMTS18 GPR83 L1CAM SCRT2 STX1B CPLX4 PVALEF GALNT13 COL13A1 PISD CELSR3 TRPM3 PRKCZ-AS1 KCNJ3 ANK3 SLC12A5 NPIPA2 KCNK1 FGF9 ABLIM1 CLK4
GOLGA7B SKI CPLX2 KLC2 LZTS3 LINC02552 ZNF286B UNC80 HECTD4 KRTAP5-AS1 PSD3 UBASH3B CNTN6 GPR162 PURG SBK1 HTR5A DHDDS SNAP25 RUFY2 CXXC5 GNG13 VPS53 KCNT1 ZBTB41
TRIM11 IGDCC3 PPM1H ACP7 KCTD6 TSPAN9 CRTC1 ARVCF MKRN2OS LGALS16 PDZD7 GPR148 SPHKAP GPR158 LINC01561 C14orf132 PCDHA11 DAB1 LINC02110 RASGRF1 TMEM120B RBFOX2 CDH10 USP45 FAM131B
SLC1A6 KCTD8 ZNF337 PVALB CLSTN3 PCDHA2 BRSK2 TDRKH-AS1 SRGAP2C RAC3 FAM241B NMNAT2 FBXO44 CAMK2B PPP2R5B AJM1 GRID2 FOXD4 SPTAN1 OPCML STRCP1 CPNE9 SSPOP SPOCK2 BEND6

Transcription factor: VAX2 (ventral anterior homeobox 2)
